# CSF1R (colony stimulating factor 1 receptor)

Organism: Homo sapiens
Source: KEA3, PhosphoSitePlus 2021 library
Content: substrates from PhosphoSitePlus

Substrates (1):
CSF1R
